microRNA set: Rnf139
Species: Mus musculus
Database: miEAA, miRTarBase mature

microRNAs (6):
- mmu-miR-455-3p
- mmu-miR-3473c
- mmu-miR-883b-3p
- mmu-miR-136-5p
- mmu-miR-883a-3p
- mmu-miR-883a-5p
